Organism: Homo sapiens
Source: Harmonizome dataset GO Molecular Function Annotations 2015
Set type: molecular function

Genes (8):
EPHA7, EPHB1, EPHB2, EPHB3, GFRA3, ROBO1, ROBO2, SEMA5A

Gene set: axon guidance receptor activity
Combining with an extracellular messenger and transmitting the signal from one side of the membrane to the other to results in a change in cellular activity involved in axon guidance. (Gene Ontology, GO_0008046)
Link: http://amigo.geneontology.org/amigo/term/GO:0008046
